short bowel syndrome
Xenopus laevis, Alliance of Genome Resources disease annotations

An intestinal disease that is characterized by a reduced ability to absorb nutrients due to the physical loss or the loss of function of a portion of the small and/or large intestine.

Identifier: DOID:10605
Synonyms: CLMP-RELATED CONDITION; congenital short bowel syndrome; congenital short bowel syndrome 1; CONGENITAL SHORT BOWEL SYNDROME, AUTOSOMAL RECESSIVE; CSBS; short gut syndrome
Parent terms: is a intestinal disease; is a Postoperative Complications; is a Malabsorption Syndromes
Evidence codes: IEA electronic annotation

Associated genes (2):
- clmp.L (CXADR-like membrane protein L homeolog): implicated via orthology, IEA based on CLMP (Hsa)
- clmp.S (CXADR-like membrane protein S homeolog): implicated via orthology, IEA based on CLMP (Hsa)
